# PD226373

Organism: Homo sapiens
Source: Probes & Drugs

Targets (10):
- KDM4E (lysine demethylase 4E): biochemical pActivity 4.6
- SMN1 (survival of motor neuron 1, telomeric): biochemical pActivity 4.85
- GAA (alpha glucosidase): biochemical pActivity 4.62
- NPC1 (NPC intracellular cholesterol transporter 1): biochemical pActivity 5.45
- HPGD (15-hydroxyprostaglandin dehydrogenase): biochemical pActivity 4.5
- LEF: biochemical pActivity 5.5
- CASP1 (caspase 1): biochemical pActivity 6.0
- CASP7 (caspase 7): biochemical pActivity 6.1
- RAB9A (RAB9A, member RAS oncogene family): biochemical pActivity 5.55
- GLA (galactosidase alpha): biochemical pActivity 4.7
